Phenotype: delayed onset of replication fork processing
Species: Schizosaccharomyces pombe
Database: PomBase single-locus phenotype annotations
Description: A cell phenotype observed in the vegetative growth phase of the life cycle in which replication fork processing begins later than normal. Replication fork processing is process in which a DNA replication fork that has stalled (due to DNA damage, DNA secondary structure, bound proteins, dNTP shortage, or other causes) is repaired and replication is restarted.
Identifier: FYPO:0004003
Synonyms: delayed onset of collapsed replication fork processing; delayed onset of recovery from replication fork arrest; delayed onset of recovery from replication fork stalling; delayed onset of replication fork processing during vegetative growth; delayed replication fork processing
Parent terms: is a abnormal replication fork processing

Genes whose perturbation gives this phenotype (9):
- bdf1 (Swr1 complex bromodomain subunit Bdf1): bdf1delta (deletion, gel electrophoresis) PMID:22095079
- bdf2 (bromodomain-containing protein): bdf2delta (deletion, gel electrophoresis) PMID:22095079
- ctf18 (Ctf18 RFC-like complex subunit Ctf18): ctf18delta (deletion, gel electrophoresis) PMID:18045993
- mcm4 (MCM DNA helicase complex subunit Mcm4): mcm4delta828-911 (partial_amino_acid_deletion, Not assayed or wild type, gel electrophoresis) PMID:18753627
- nup132 (nucleoporin, WD repeat Nup132): nup132delta (deletion, Flow cytometry data) PMID:38917328
- nup61 (nucleoporin Nup61): nup61delta (deletion, Flow cytometry data) PMID:38917328
- pku70 (Ku domain protein Pku70): pku70delta (deletion, reporter gene assay) PMID:29215009
- pli1 (SUMO E3 ligase Pli1): pli1delta (deletion, gel electrophoresis) PMID:33159083
- swi1 (replication fork protection complex subunit Swi1): swi1delta (deletion, gel electrophoresis) PMID:18045993
